negative regulation of fusion of virus membrane with host plasma membrane
Rattus norvegicus, Gene Ontology annotations

Any process that stops, prevents or reduces the frequency, rate or extent of fusion of virus membrane with host plasma membrane.

Identifier: GO:1903914
Synonyms: down regulation of fusion of virus membrane with host plasma membrane; down regulation of viral envelope fusion with host cell membrane; down regulation of viral envelope fusion with host membrane; down regulation of viral envelope fusion with host plasma membrane; down regulation of viral penetration via membrane fusion; down-regulation of fusion of virus membrane with host plasma membrane
Parent terms: is a negative regulation of viral process; is a negative regulation of cellular component organization; is a regulation of fusion of virus membrane with host plasma membrane
Regulates: negatively regulates fusion of virus membrane with host plasma membrane; negatively regulates symbiont entry into host cell
Aspect: biological process
Evidence codes: ISO sequence orthology; ISS sequence or structural similarity

Genes annotated directly (1):
- Ch25h (cholesterol 25-hydroxylase): involved in, ISS; ISO
